Organism: Homo sapiens
Source: HGNC gene groups

Members (30):
SEC13, NUP93, GLE1, NUP50, NUP43, NUP54, NUP88, NUP35, AHCTF1, NUP214, NUP153, POM121, NUP155, AAAS, NUP62, NUP205, NDC1, NUP133, RANBP2, NUP107, NUP160, NUP98, NUP85, NUP37, TPR,
RAE1, SEH1L, NUP188, NUP58, NUP210

Gene group: Nucleoporins (NUP)
The nucleoporins are a family of proteins which are the constituent building blocks of the nuclear pore complex (NPC). The nuclear pore complex is a massive structure that extends across the nuclear envelope, forming a gateway that regulates the flow of macromolecules between the cell nucleus and the cytoplasm. Nuclear pores in turn allow the transport of water-soluble molecules across the nuclear envelope. Nucleoporins, a family of around 30 proteins, are the main components of the nuclear pore complex in eukaryotic cells. Nucleoporin 62 is the most abundant member of this family. Nucleoporins are able to transport molecules across the nuclear envelope at a very high rate. A single NPC is able to transport 60,000 protein molecules across the nuclear envelope every minute. References: PMID:21495847.
Identifier: HGNC group 1051
